Organism: Homo sapiens
Source: DGIdb

Targets (16):
- CACNA1C (calcium voltage-gated channel subunit alpha1 C): blocker, inhibitor; ChEMBL, GuideToPharmacology
- AR (androgen receptor): DTC
- EHMT2 (euchromatic histone lysine methyltransferase 2): DTC
- SLC25A20 (solute carrier family 25 member 20): TTD
- CYP3A4 (cytochrome P450 family 3 subfamily A member 4): DTC
- CYP2C9 (cytochrome P450 family 2 subfamily C member 9): DTC
- CACNA1F (calcium voltage-gated channel subunit alpha1 F): blocker; ChEMBL
- CYP1A2 (cytochrome P450 family 1 subfamily A member 2): DTC
- GMNN (geminin DNA replication inhibitor): DTC
- CACNA1S (calcium voltage-gated channel subunit alpha1 S): blocker; ChEMBL
- CACNA1D (calcium voltage-gated channel subunit alpha1 D): blocker; ChEMBL
- NFE2L2 (NFE2 like bZIP transcription factor 2): DTC
- CYP2D6 (cytochrome P450 family 2 subfamily D member 6 (gene/pseudogene)): DTC
- CACNA1A (calcium voltage-gated channel subunit alpha1 A): TEND, TdgClinicalTrial
- VDR (vitamin D receptor): DTC
- CYP2C19 (cytochrome P450 family 2 subfamily C member 19): DTC

Compound: NISOLDIPINE
